Organism: Homo sapiens
Source: DISEASES (Jensen lab), knowledge channel; confidence from 1 to 5

Genes annotated directly (1):
- DDX11 (DEAD/H-box helicase 11): confidence 5, MedlinePlus

Term: Warsaw breakage syndrome
A syndrome mainly characterized by severe congenital microcephaly, growth restriction, and sensorineural hearing loss due to cochlear hypoplasia and that has material basis in homozygous or compound heterozygous mutation in the DDX11 gene on chromosome 12p11.
Identifier: DOID:0060535
Synonyms: WABS
Parent terms: is a autosomal recessive disease; is a syndrome; is a Chromosome Breakage
